spinocerebellar ataxia 15
Homo sapiens, Rat Genome Database disease ontology annotations

An autosomal dominant cerebellar ataxia that is characterized by progressive ataxia, nystagmus, dysarthria and dysphagia, has material basis in mutation in the ITPR1 gene.

Identifier: DOID:0050965
Synonyms: SCA15; SCA16; spinocerebellar ataxia 16; spinocerebellar ataxia type 15; spinocerebellar ataxia type 15/16; spinocerebellar ataxia type 16
Parent terms: is a autosomal dominant cerebellar ataxia
Evidence codes: EXP inferred from experiment; IAGP association of genotype and phenotype

Genes annotated directly (2):
- RUBCN (rubicon autophagy regulator): IAGP from ClinVar PMID:25741868
- ITPR1 (inositol 1,4,5-trisphosphate receptor type 1): EXP from CTD PMID:22986007; IAGP from ClinVar; IAGP from OMIM; 7 more
